PMC9389243-mmc2.xlsx-up U4 Vs I4-Unnamed 1
Homo sapiens, Enrichr library Rummagene signatures

Study: PMC9389243
Set type: gene sets mined from supplementary tables of open-access papers
Resource: https://rummagene.com/

Labelled up (14):
PAQR4 HJURP MRPL10 RPS29 RAB43 TNFRSF12A SCO2 RPS28 AIF1L S100A4 PEX10 RPUSD1 BCKDHA PLAC9
